# protein phosphatase 4 complex

Organism: Aspergillus nidulans FGSC A4
Source: Gene Ontology annotations
Aspect: cellular component
Evidence codes: IBA biological aspect of ancestor; IEA electronic annotation

A protein serine/threonine phosphatase complex formed by the catalytic subunit of protein phosphatase 4 plus one or more regulatory subunits.

Genes annotated directly (3):
- ANIA_00103 (uncharacterized protein): part of, IEA
- ANIA_03625 (uncharacterized protein): part of, IBA; IEA
- ANIA_07750 (uncharacterized protein): part of, IBA; IEA

Identifier: GO:0030289
Parent terms: is a protein serine/threonine phosphatase complex
